Organism: Homo sapiens
Source: GTRD 20.06 (part 1 of 5)
Method: at least one ChIP-seq meta-cluster of the factor in the promoter, -1000 to +100 bp from the transcription start site

Bound genes (14723):
ENSG00000272693, MPDU1, ENSG00000203321, GALNT16, AL139246.5, AL121906.1, AL513122.2, MDH1B, LINC01563, EIF1AD, ENSG00000261349, AC010319.3, AL023881.1, CSNK2A1, HPF1, SCUBE1, ENSG00000267740, TMEM179, C1orf74, RPS15A, ITGB8, NFATC3, AC005786.2, DCBLD2, PNRC1,
MICU3, ENSG00000272741, CDC16, DIDO1, ZNF418, ENSG00000279048, AL049780.2, PHACTR3-AS1, JAKMIP2, GMPPB, CCDC149, OOEP, EML6, NOTCH2NLA, ZNF213, SLC71A2, PIK3IP1, DDX19A, ARMCX4, TMEM187, FIG4, LOC101929536, HNRNPL, LENG1, FUNDC1,
LINC03052, U47924.1, CNOT7, TUT1, TAPT1-AS1, HK2-DT, AC090617.1, GLTC1, TMEM268, SLC71A1, RPL39, ZFP36L1, TARS1, ZNF212, SNRPF-DT, INTS14, CCDC110, COQ10A, LMBR1, PPP2CB, LMBRD1, PCBD1, MGAT3, APCDD1, BTBD1,
EFNA1, PPCDC, SLC25A12, SYAP1, ZNF852, ENSG00000214347, LGALS3, AMDHD1, ZNRF2, SLC5A11, HIPK2, SDCBP, NARS1, PLAC9P1, ENSG00000256594, UBTF, KRT10, FGFR2, RAB36, ATP7B, AC008667.1, PIEZO1, ZNF254, LIFR, NAMPT-AS1,
GAB1, TOGARAM2, ENSG00000120709, MEAK7, RUNDC3A, RASAL2, MIR4512, LSM7, RSBN1L, ENSG00000280033, FMNL2, HACE1, CAPZA1, ENSG00000253695, AC020910.5, TDRKH-AS1, METRN, CSF1, TP53, CENPM, PRDM8, ENSG00000256950, PPP4R3A, RNF19B, CCDC90B,
COG4, ARNT2, AL358472.4, MIR6781, GNE, ENSG00000227110, LINS1, MLH3, ENSG00000228232, EEF1D, MIR3147, ALDH9A1, CDK14, ENSG00000250519, ACOX1, ENSG00000261130, XPOT, ZNF790-AS1, FHIP1B, TARS2, Z98752.4, ENSG00000267383, IFT172, FANK1, TLL1,
VPS4B, NEK9, ENSG00000249741, SALL1, GAREM1, CPLX3, GPS1, MTCH2, STX10, PFKFB4, BMP8B, C2orf92, ALCAM, NCBP2, ENSG00000259251, ATP6V1E1, CXXC1, EPM2A, PGM1, FBXO10, TIMM17B, NFASC, ZNF576, ENSG00000184220, NSMCE1-DT,
INTS12, GPM6B, FBXO27, KDM7A-DT, TMPO, ESR2, CKLF, MICOS13, WDR75, C21orf91, GOLGB1, MRPL10, BAZ2A, CCDC7, KHDC1, VPS13B-DT, ENSG00000258935, PARP10, FAT1, LSM6, MTF2, NAF1, C1orf21-DT, MRPS30-DT, ENSG00000238287,
MIR4449, HAS2-AS1, SCAND1, ENSG00000204709, OAZ2, ENSG00000267737, ANKRD49, AC009951.5, AP001107.3, ENSG00000278982, TRAM1, ENSG00000267750, RNA5SP19, B4GALT1, ENSG00000279753, ENSG00000234494, PPM1H, HYI, ENSG00000280046, CAPN7, SAC3D1, DGCR8, NMD3, MTCH1, RNA5SP152,
ZNF805, TMEM201, GALC, TRPC6, SNORD84, SATB1, CHD4, GNA12, ANKS6, TAF9B, ENSG00000272772, CSNK1G1, MAP3K2-DT, PNMA8B, FH, MTMR9, STX2, B3GALT9, STRBP, NELFB, LINC01426, SMAP1, BSG, PDCD10, ENSG00000263020,
BCAP31, CABIN1, LINC00847, MIR4734, WSB1, PARP14, HAGLR, SPATA20, TAF13, NUDT3, ERP29, CALM2, ROCK1P1, SAR1A, PLCH1, HEXB, ENSG00000272081, MGAT5, ENO4, COPS4, TTPA, ARPC1A, ZFPM2, AL162386.2, CCDC126,
MAFF, ZNF225, NCBP3, ENSG00000004866, CASTOR2, DIAPH1-AS1, SNAI2, MTA3, ZNF75D, LRRC14, WDR13, ZDHHC20, SH2D2A, SAMD4A, ARRDC3, ZNF107, PWP1, CISD3, AP001107.5, DNAAF19, ACVR1B, CEP170, GALNS, ENSG00000228801, ENSG00000233246,
MIR4492, SMG7, RERG, ZNF484, COA4, KIF26A, PKIB, RNU4ATAC, TXNDC17, TUBGCP4, MYL12B, HDAC7, PALM2AKAP2, EMSY, CNOT3, SLCO1A2, TMEM126B, PTPRD, ENSG00000271714, CTDSPL, ITGA9-AS1, USP24, ENSG00000259475, DRD2, TOR2A,
RUMY2, ENSG00000283430, RAET1E-AS1, CD164, MYPOP, NFKB2, AC005757.1, MGLL, PPP1R14A, ENSG00000254929, IFT43, RFESD, ZNF587B, ASB13, MBLAC2, ATM, JADE3, AOAH, NFKBIL1, OGDH, INCA1, CDK6, ZNF485, EVI5, SLC24A1,
RETSAT, MAGOHB, LRFN4, PRELID2, ENSG00000266865, WBP4, ENSG00000272994, PLA2G4E-AS1, LIME1, ZNF394, RB1CC1, F3, MAP3K1, CES5A, CCDC163, GUCD1, CST9, LRRTM4, ARV1, PARPBP, TUBE1, BTBD10, MIR5700, SNF8, PSEN2,
PAPSS2, DNAJB6, CIC, EIPR1, LOC105371430, PNMA8C, LINC02473, ENSG00000244513, SNU13, MOB1A, AC084211.1, STK4-DT, ENSG00000282413, TXNDC11, ENSG00000228327, PSMA5, ATG5, ENSG00000176124, ENSG00000271784, IL6ST-DT, NRXN2, NUDT16-DT, RB1, PRELID3B, ZNF816-ZNF321P,
ADAMTSL5, MT3, ASPHD1, SLC35H1, NEK5, ECHS1, RPLP1, MLLT6, AC087388.1, EP400, RRP12, IL6R, U2SURP, KRAS, LRCH3, RPS21-DT, CARM1, ENSG00000228122, ASAP2, RAD51AP2, ENPP4, JAK2, TBC1D16, PSIP1, BECN1,
ZNF343, MXRA7, MOSMO, AMMECR1L, NACAD, APEX1, NECAP2, ANLN, UPRT, QSOX1, CASP9, HSD17B7, RPS27, ACADM, RPL27, AC027644.3, NCKAP5, CDKN2D, DLG3, KCNK4-CATSPERZ, ZNF292, CSNK1E, PAXBP1-AS1, ZBTB9, AC104564.4,
PGBD2, TFDP2, SPSB1, TAGAP-AS1, TMTC1, FBXW2, AARS1, HUS1, MDH2, ENSG00000279329, CACNG2, TRAPPC6B, GPR37, SDHAF4, PIP5K1A, REEP6, RAB11FIP3, NDN, MTFMT, PSMD7-DT, ENSG00000111671, HSDL1, COPS2, ENSG00000256861, NUP50-DT,
ENSG00000271938, ENSG00000215067, TCTN3, MIR3659HG, ENSG00000237358, OSCAR, B3GNT2, TMEM43, RABGAP1L-DT, SLC2A5, MYH10, HSPD1, CORO1C, RRAS, CLN5, RPL9P2, HILPDA-AS1, SFXN1, UNC5B, KAT2A, LOC124902860, ZNF483, PRPF40A, GOLPH3, BX284668.6,
SLC5A6, POLR2E, STIM1, ZNF33A, CNOT12, SEC61G-DT, TARBP1, ENSG00000253445, ENSG00000279711, NHEJ1, ENSG00000226314, ACTB, UTP18, SGSM2, DOCK7, SYNJ2, FANCE, ENSG00000244560, ZMYND11, INO80, ZDHHC5, CRACD, NDUFA5, MCOLN1, EXOC6B,
NGFR, ZCCHC9, ZFP69B, MAP2K3, SYPL1, SEMA4D, DDAH1, ZNF665, TMEM167B-DT, SRP68, AL356441.1, DNAAF3, MACF1, ENSG00000213228, SARNP, RPP25L, KDM2A, BTBD9, BUD23, IFTAP, HSPA13, CDC73, ENKD1, PIK3C3, OTULIN-DT,
TRMT1, STAG1, CRB2, KIAA0040, RNF114, ENSG00000280890, FDXR, TUBB, ENSG00000259080, AFDN, ENSG00000254732, ZNF19, NCBP1, COBL, ZNF169, SPON2, THAP10, DHRS4-AS1, TMUB1, THOC5, SLC25A22, PGS1, NDUFV2-AS1, MDP1, KCTD12,
BTD, ATRN, PCSK4, TMEM132C, COQ4, EXOC7, LOC124904917, SLC7A1, TRIM68, GFI1B, BCL7B, CFAP206, NUDT6, UAP1L1, DAP-DT, AC068790.6, SREBF2, TXNDC5, EARS2, YOD1, FUT8, LOC124907880, ENSG00000240790, ENSG00000203804, ENSG00000274430,
NLGN3, CTC1, KCTD15, RORA, PIGM, ACBD4, FTCD-AS1, VDAC2, CTBP2, SEC22A, LRRC58, ZDHHC8, RNU4-49P, RHEB, CAP1P2, TRIP10, ENSG00000226864, LINC01750, ENSG00000237864, LINC00339, MYO1D, RNFT1, DENND10, SMAD7, SNX3,
PI16, FRMPD1, RPL26L1, KHDC4, HSF2, SLC25A42, ATP1B2, P2RX7, MAGI3, FKBP8, CGN, MBD2, SLC35G1, IGSF8, ENSG00000282732, WDR37, PRRG2, LRRC14B, ATG16L2, TOB1, PSMC2, CEP20, GSTO2, ENSG00000271849, CNTLN,
NPL, ALDH18A1, ENSG00000230866, CEP70, MT1G, ARMH3, ENSG00000124593, MIS12, MCPH1, WASF2, ARHGEF2-AS2, IFT22, CTTNBP2, APP-DT, SCUBE3, AC069213.1, MTA1, ZNF607, HEY1, PIGA, SMAD6, PLXND1, MED22, PCNA, LOC124900372,
NRDC, RFK, CELSR3, SH3TC1, ZBTB44-DT, AL513320.1, MRPS35, AC080013.5, FCHO1, KIF2C, ENSG00000230337, CHKB-CPT1B, FBXO43, AC113398.2, DANCR, TAFA4, TANC1, PIKFYVE, AKT1S1, LOC158434, CDK12, NOXA1, ZNF266, MYO7B, ZBTB1,
TRIR, KDM1B, ENSG00000232352, ENSG00000260233, TEX38, LIAT1, CNRIP1, KGD4, SNAP47, LINC01270, PPFIBP1, PKN2, SCAMP2, ACTL6A, CAMK2N1, BTG2-DT, TRERF1, KIF9, GSEC, ENSG00000272277, PDK3, LCN8, SPIDR, ZFYVE19, FZD5,
ENSG00000271888, NPHP3, SPATA6L, PCDH19, YAE1, SP1, GRK1, RFX5, EML1, STXBP5-AS1, ARMH4, AC008764.6, ENSG00000248668, ENSG00000280367, SNX30, ISL1-DT, NUFIP1, NUP93-DT, TRAF3, ENSG00000248587, ZNF692, USE1, ENSG00000245904, MAFA, CNTNAP5,
PTPRF, SMIM13, NUDT4, NRDE2, CTNND1, MGAT4A, RAN, ZNF668, CNNM3, PDCD6, UNC5C, ENSG00000276302, HOMEZ, AL353708.3, NDUFA13, ATP1A1, PHYKPL, ZBTB17, LRRC7, DENND5B, RSBN1, CDHR1, DHRS7B, ASB2, USP14,
CIAPIN1, PLK1, DGCR2, ENSG00000271949, AL359091.5, DENND6A-DT, ERMN, ETV4, TBC1D20, SLC37A3, KHDC1-AS1, SLC17A5, INSIG1-DT, PXT1, TRIP6, NIF3L1, AC127496.2, MGMT, PDZD8, NCAPG2, VPS13A, ZNF268, RAPGEF1, ENSG00000258425, VRTN,
THUMPD1, ENSG00000271741, CEP57L1, NEDD8-MDP1, CMC1, VSIG10L, MSN, ENSG00000253320, PPP1R3C, MGME1, ZHX3, CHD7, ZSCAN29, C11orf96, ENSG00000257155, PLGRKT, SPPL2A, LINC02777, IDH3B, RAB11B-AS1, GFPT1, TAX1BP1, CENPU, MCM8-AS1, OSGIN1,
ENSG00000259863, MIR4521, GABRQ, CYFIP1, ZNF263, CNOT11, CNST, SCLT1, CFAP46, E2F1, PEDS1, GPSM3, ING2, VPS28, SLC41A1, WDR53, BLTP1, PKP4, HMGN2, HECW1, PIK3R1, MIDEAS-AS1, DUS1L, TMED4, LRRTM2,
MKNK2, STARD3NL, NAPB, LOC400622, ARIH2, ZNF426, ENSG00000261553, ZDHHC15, ENSG00000225979, HRH3, ADCY6, KIF11, AL137856.1, WWC2, AC051619.8, CHCHD4, ENSG00000259164, FAM86HP, FBXO48, ENSG00000260430, ADARB2, GK5, WDR24, LCN15, EWSR1,
ENSG00000267321, TFDP1, SNX18, SORD, LINC01132, ENSG00000269110, HMGCS1, FARSB, ZNF79, KIF3A, ZNF830, CCDC124, TLCD3B, HSPA12A, THOC1, PAK2, VPS53, CHKB-DT, RASGRF2, UNK, ENSG00000212127, TOR1AIP2, TRAPPC14, TRIM56, ZNF207,
ATF3, ENSG00000249852, TIGD6, DAZAP1, TONSL, TTC32, ZNF431, AK5, PHLDA1, ABCA3, ENSG00000116957, PPP1R13L, STAM2, EIF3L, UNC50, GNAO1, DHCR7, MBNL3, TIMM8B, RAG1, CGRRF1, SERTAD2, FAM81A, RAD18, GPR137C,
CDC14B, TRCR1, MYH14, AC005609.5, TEF, VEGFC, SIRT2, NFE2L3, AC012306.2, NR1D1, TMEM198B, UTP3, AC073314.1, ALG11, CC2D2A, DLGAP5, ZNF692-DT, SNORD24, EPB41L4B, PAOX, ENSG00000203761, ZNF568, AL031714.1, LSM1, DIP2C,
CNTROB, KIF15, VSNL1, ZNF853, HSPA2-AS1, TCEANC, FAIM, NXN, RBIS, EXOSC1, SNAP25, MAPK3, NDUFAF5, KCNIP2-AS1, STX5, CRPPA, HMGN3, ENSG00000273184, KNOP1, TMEM222, DYRK1A, NOD2, ZNF660, HADHA, LINC01315,
TNNT3, UBFD1, MISP3, FAM114A2, MYL6B-AS1, ENSG00000280893, STK25, ENSG00000232909, CTNNA1, FAM47E, AC092119.3, DECR2, EIF2AK4, LGALSL, AEBP2, AC104187.1, SMAGP, CLDN16, CAMKK2, SFXN2, ZNF43, RHBDF2, EN2-DT, ST20, PBLD,
NUP54, CZIB-DT, STX7, LPIN2, ENSG00000267416, CFAP276, ENSG00000260641, TTC16, DDA1, COL27A1, PATZ1, FAM86JP, DHX16, DCAF7, AC091212.1, RHOA, AL357078.1, NDUFS1, RAB29, ENSG00000268564, TTF2, CEP44, ABRAXAS1, OSER1-DT, NADSYN1,
BRD9, ZNF787, AC011468.5, FZD8, ZNF227, FLNB, PDPR, NARS2, ZFP3-DT, PTMA, RNF40, DPP3, CYTH1, SPESP1, ACOT11, MFGE8, ENSG00000260806, WWOX, PCDHGB7, VASH2, ENSG00000259467, ZNF281, DNAAF4, WWC2-AS2, MTAP,
GHR, AC007663.3, DCUN1D5, ZNF85, ENSG00000230310, RNF167, SNORA80B, LUC7L3, STXBP3, BLOC1S3, AIMP2, MSMO1, FOXN3-AS1, WDR25, ZKSCAN2, STIM2, DZIP1, SCAMP1-AS1, AC005972.3, ENSG00000255339, NOM1, YPEL2, JDP2, MRPL20-AS1, NDUFA8,
MIR4733, ENSG00000233871, POU3F2, ZNF606, CCDC3, POLB, ZNF41, ASMER1, ENSG00000259060, WNT5B, CASD1, PDZD9, TFG, ZNF688, ENSG00000239985, PEX14, SDF2L1, ENSG00000280571, SUPT7L, AAMDC, LINC01978, WDR81, AC105935.1, MIDEAS, ENSG00000273167,
ESS2, TASOR2, ZNF653, CNBP, MAL, CATSPERE, CD58, FTCDNL1, MFSD11, PCED1A, TRMT112, FSTL3, TMF1, TIMM29, GTF2IP4, HSCB, EIF3M, INTS5, COL11A1, AKT1, STARD4, EPHB3, TELO2, RAB3IL1, ZDHHC13,
SNORD55, POLR3F, NALCN, BAD, PREP, COG2, ENSG00000279339, TECPR1, AC012358.3, USP37, PRDX3, IMPDH1, TUT7, ACAT1, ENSG00000259788, ENSG00000216775, NBAS, CTNNA1-AS1, PARD6G-AS1, MRPS26, ENSG00000273217, SUCLG1, GTF2F2, EFNA3, ZNF44,
DDX54, MTMR10, LENG8-AS1, TMX2, RNPC3-DT, CHCHD2, ADAMTS1, TMEM59L, SLC30A6, NUTF2, POR, AL020996.1, HSD17B11, SLC43A1, HSPA1B, ENSG00000245694, PEX39, EYA3, GOLGA4, PCGF3, AL157813.1, ZFP28, AC013565.3, ZNF654, AKAP8,
TAX1BP3, EIF2AK2, SAFB, MIR193BHG, NEDD9, EIF4EBP2, MFF-DT, TAF9, SCG5, ALLC, ETFB, VEPH1, C14orf119, CAAP1, STX3, VMAC, RHOBTB3, ST3GAL3, INTU, EXOSC6, GPC4, LOC124903670, RNA5SP293, CPSF2, RALGAPB,
TTC1, MRPS18A, TMEM248, DLG5, TTLL4, MAP1B, LOC102724087, AQP11, ATP6V0C, AMOTL1, SNAI1, AC005779.2, GCDH, NOP53, MYO7A, ENSG00000256073, LSS, RAD50, NEPRO-AS1, ABHD6, DIS3L2, LOC100652758, ZNF460, SNX16, SNIP1,
USP10, NLRC5, MBD5, ZMIZ2, UBE3D, CCDC169-SOHLH2, ISCA2, RPL13, AP000640.1, PGAM5, ENSG00000144455, SNRNP25, CPEB2, LOC101927344, LYSMD3, GPHRB, AC074044.1, UBL5, DUSP14, SLC35E4, SEC31A, SFMBT1, TSPO, RDH5, NDUFAB1,
CDCA7L, ITGA6, KLHL32, CHD6, TARS3, POLD3, AC112907.3, SEC24D, AL023806.1, GALE, MIR3665, COLCA1, LOC124904642, XPC, FAM227B, CCT4, CADM4, OS9, EPS15L1, RSRP1, GEMIN6, PIGG, STK36, FASTKD4, ZNF674,
RPL22, CCN5, FKBP1B, VHL, LTB4R, KLHDC3, LGALS3BP, NELFE, ZNF407, NUCLEOLIN, SIAH2, DVL3, AP2B1, ENSG00000279602, VPS52, AL162258.2, HEATR5A-DT, PNKP, SHLD1, ENSG00000268230, SH3YL1, CERCAM, TUBA3C, SPIRE1, FHIP2A,
PDHX, ERCC6, CLCA2, GALNT6, PDE4C, CMAS, PRIMA1, C1GALT1, ENSG00000258655, MCM3AP-AS1, HMBS, SUCLA2-AS1, ACTR1A, VPS26B, ZNF564, CCNG2, ARB2A, ARMCX3, GGA2, ARL5A, STX18-AS1, PRRC2A, ITGB3, ABCA17P, ZNF133,
LINC00165, AC239799.1, ACTG1, PEX5L, USP35, JADE2, CDK20, SCPEP1, ARRDC3-AS1, NTN1, LOC124909496, EML5, DNMT1, AL359397.1, CHMP6, PKP4-AS1, NR1D2, ENSG00000279161, TRAF4, SUMF2, TSNAX, MAPK8IP1, FAM20B, ENSG00000267799, GFOD2,
ARNT2-DT, SLC50A1, FAM66C, SMIM29, PPP5C, FNBP4, AC020922.4, PAIP2B, KCNK7, PHYHIPL, WNK3, ENSG00000260992, TSPAN31, SARAF, SNORD25, TP53I3, PPP4R1, MAD2L1BP, MCM6, STX12, ENSG00000224358, PPP3CC, HOXA6, AL358473.1, TSKU-AS1,
ENSG00000205464, TSPAN4, GSKIP, TTLL1, RNU2-2, ENSG00000260342, POLR2J2, SRGAP2, TMEM101, RBM48, TGS1, RFX2, SH2D3C, TMEM198, KANK2, RNF103, ENSG00000272933, SOCS1, MAPRE3, KTN1, UBE2D2, ARSK, GATD1-DT, CLP1, ENSG00000249249,
HNRNPUL2-BSCL2, AMPD3, PPP1R35, NPPC, MED9, PTP4A3, PLEKHH3, AEN, SLC41A3-AS1, SLC5A3, NR3C1, CALU, CNTNAP2, VPS50, LOC102724159, PPM1G, ZNF3, ENSG00000159239, MARK4, AC005759.1, ATP6V0D1, CHP1, ENSG00000255254, ACCS, CCDC117,
CHMP7, FZD3, PPM1L, TP53TG5, IL11RA, EXOSC2, ANKRD12, AC007686.3, LAPTM4B, ENOX1, ZNF566, FBXO9, LGMN, TMEM209, HAUS5, SIN3A, XKR4-AS1, AMBRA1, TMEM38A, EGFLAM, MET, SEPTIN8, TUBGCP2, SCARNA6, GPAT4,
TFAP4, PPCS, ZNF573, ACVR2B-AS1, GOLIM4, HCG9, DHRS13, ZNF561, VPS37A, LOC124903567, AL022315.1, ENSG00000269476, ZNF26, ENSG00000268790, PMS2P4, CKS2, STIMATE, IRS1, SBF1, EFCAB6-DT, ENSG00000212978, AC012368.1, DDX21, ZNF664, CIMAP3,
EXOSC4, FAM171B, ENSG00000279363, NAA15, XPO6, KRR1, OXA1L-DT, NPTX2, EEF1B2, TM7SF3, AC008897.2, CROCCP2, ENSG00000252139, CPSF4L, DNAJC16, GPR180, LOC105371062, AMACR, MT1E, SENP3, C11orf91, ELP3, SLC28A2-AS1, RRS1, ANKRD36C,
CYREN, DDX18, FGF18, XRCC6, ADIPOR2, WAPL-DT, GTPBP4, MARS2, LINC01558, AL158835.2, ENSG00000235944, ENSG00000235280, HAUS6, ZFP1, MARCHF6, PPP1R16B, YBX1, TOX4, ENSG00000188002, GGCT, POLE4, PABPC4, ACTR3, SNHG28, PHF11,
OSGEP, ENSG00000269749, SERPINB1, LAMTOR4, ZC3H14, RRP15, TRABD-AS1, MICALL1, PPP1R10, CSRNP2, CNOT10, CCNE1, STAMBP, TEN1-CDK3, EIF2A, NNMT, SNW1, EIF4E3, XPA, RBCK1, TBC1D4, AC092807.3, MIGA1, TRIM27, NRBP1,
WRNIP1, NOLC1, VAT1, DGKZ, SEPTIN7P2, SUCLG2-DT, TMEM87A, SLC26A11, ZFHX3-AS1, PITX1-AS1, MBD3L1, ENSG00000263884, ZCCHC14, MAOA, CHI3L2, PACS2, SAP30, ZAR1, NRAS, MIR6825, VTN, SYT17, KBTBD4, XPNPEP1, SPNS2,
WRAP53, MBTPS2, LMF1, KIZ, ENSG00000272853, NADK2, LOC101927608, CPM, FAM66B, GRIK4, ENSG00000279257, TRMT44, C14orf132, AGK, AP4E1, PPP1R9B, ATG12, HES6, ZNF624, TRA2B, CRTAP, THOC6, SCN5A, PBK, TFPT,
AC053503.5, MRPL48, MTUS1, RNASE1, LOC105372430, SNAPC5, NCDN, DNAJC14, TAFAZZIN, LINC00620, COG7, SLC25A37, ERO1A, HSPA4L, LINC01011, VPS37C, RHCE, ZRANB2, ATP6V0E2-AS1, CXCR6, GRAP2, SRI, NFE2L1-DT, ACAD10, ENSG00000247735,
AC016876.3, CDK16, PRPS1, CCS, DGAT2, DOP1A, OGFR, ACBD7, SMYD3, ENSG00000271040, GTF3C5, RAE1, CCDC148, PLA2G6, PPP1R37, LPP-AS2, SUZ12, PDE8A, TYMS, CLN6, ENSG00000249661, RHBDF1, SAT2, AC137834.2, CXCR4,
BANP, WBP11, ENSG00000229498, ASIC1, DCUN1D1, IFT25, UBE3A, ZNF816, MTO1, ADAM32, MAP1LC3B, KCNJ9, MARCHF1, ALKBH6, ENSG00000279840, RND1, VEZT, PEX10, IPO9-AS1, GTF3C2-AS2, MIR4458HG, ZNF213-AS1, AC008750.5, BCL9L, KHDRBS3,
ENSG00000260274, ELP4, ZZZ3, AL591848.3, ZFC3H1, ZBTB45, SEC23A, SLC25A17, BICRA, ZFP41, MAPK1, TMEM60, SLC26A9, FKBP15, FASTKD5, SLAIN1, RPL22L1, ZNF837, TCF7L2, CDC20B, LANCL2, SMARCAD1, ZNF780A, DYNC1H1, AC128709.1,
KAT5, LINC00629, LITATS1, LFNG, MTHFSD, RUFY3, CDH19, ZSCAN32, DHCR7-DT, BBS4, IRF2, GTF3C4, ZNF420, HSPA4, SHROOM2, MSI2, PTGES2, UBXN2A, SBF2, CUL4A, ALOXE3, APOD, AGPAT3, SH2D6, AC074032.1,
SMG5, HAPSTR1, DYNC2LI1, PIGW, KDM1A, DNAJC30, ZFAND4, CLIP2, MARCHF5, HINT2, TNIP1, MEF2C, ENSG00000268744, SNORA21, NIFK-AS1, RMI2, AP001437.1, TMEM192, WDR82, PTPN23, POLR2D, CDC20, MATN1, MTHFD1L, MT1X,
AL031710.2, AC022613.2, RNF187, PTPN12, CUL3, SLC29A3, PRKCI, POLA1, SIRPA, AGBL2, ENSG00000254791, IFT70B, AC011815.2, SYCE2, KBTBD11, NUP85, SMTN, NIPAL3, BRI3BP, COMMD8, SLC27A5, NOD1, SRSF7, NRIP2, PEA15,
ZCCHC18, ATP6V1A, ENSG00000214439, APTR, CSGALNACT2-DT, CYP2U1, CCDC83, MED12L, TMEM218, SOAT1, ENSG00000272916, MTCL2, WDR46, SAE1, ENSG00000255093, MRPL32, TP53TG1, ENSG00000237126, RASSF8, AC138207.4, OGT, TMEM108, PSMD1, HLA-E, PTCH1,
ARHGEF6, ENSG00000266673, SNRPE, ENSG00000257379, AC090116.1, NPHP3-ACAD11, ZNF507, TMEM120B, CREBRF, SELENOK, CEP112, TRIM67, ANKRD65, ATPSCKMT, AL139246.1, ENSG00000258728, MPHOSPH8, ENSG00000224897, LOC101927896, AC135048.3, U2SURP-AS1, STUB1-DT, DHRS4, MLLT10, CDIN1,
RAPH1, ENSG00000280303, TMED5, CLU, AC068418.1, COPS6, FDX2, PYCR1, ABHD18, NEMF, KIF21A, SNORD101, TBC1D25, DNAJB4, TRIQK, ZBTB7C, SKA3, MCM3AP, ENSG00000235121, ENSG00000260475, TMEM168, SSR4, CEP250, PHF10, ZNF799,
UGDH, ENSG00000227910, AC098934.4, ZNF331, PRRT4, CSE1L, RELL1, GPC2, ZNF90, SV2B, APMAP, PLK4, NEK2-DT, RALGAPA1, AL136376.1, HEXA, CYGB, HCG20, CPEB1-AS1, PHLPP2, TSEN15, CYB561A3, UNG, COL4A5, C2orf76,
LINC00937, MGAT4B, DELE1, CHD3, BCAR3, GEMIN8, CNPY2, C2CD3, SESN2, NADK, CUX1, SPNS1, DOCK4, PSMD5, TMEM62, PRPF8, TBC1D15, RSF1, LINC00957, COQ10B, FANCB, ENSG00000258957, USP38-DT, PITX3, LINC00051,
BAZ1B, ENSG00000261220, SOX10, PRPF40B, UBIAD1, AC003101.2, ENSG00000279140, TK2, NDUFB10, PRPF4, VPS37D, TOX2, CARD19, AMZ2, CITED4, NUP93, ZNF682, ENSG00000265888, WDR86, GRPEL1, STOX2, TIMM21, AKAP17A, C5orf15, DDX46,
GNA11, PRR3, LSG1, CCHCR1, MIR3912, RCC1, ENSG00000282996, ENSG00000265257, TMEM95, CAMK4, DRG1, ZPR1, PFDN2, ATP5MC1, FAM91A1, SDHAP4, ENSG00000274086, SHTN1, MAN2A1, SPART-AS1, MYL11, OGA, IQGAP1, RAB27A, ADPRM,
MED27, TTC21B, GRK2, MIR3663, RPL11, RASGRP3, AC016027.1, SNX29, BLOC1S1, WASL-DT, LIPT2, NUMA1, SLC13A3, MTFR2, ZNF563, NEK10, SLC29A1, NR6A1, LINC02202, FNIP2, DAD1, PPIE, COL4A4, CHM, SPEN,
THOC2, WRAP73, ALDOA, AC006238.1, TMEM177, PCDH1, C1orf21, DEPDC1B, C15orf40, EIF3G, STK16, PJVK, COLGALT1, PDF, MIR3195, VEGFB, UBE2L6, PDXK, ISG15, PRKCB, ITPR1, UBA5, ZNF583, LINC03235, ZNF579,
TOM1L2, VASH1, MGST3, SRPK2, SOX1-OT, AL449266.1, ZNF25, YPEL1, FOXN3, ANKRD44, NDFIP1, FKBP9, KATNA1, HNRNPUL1, LIN54, SEPHS1, ARHGEF1, LRRC1, MFN2, CSNK1G3, HTT-AS, SMOX, BMP2K, ENSG00000235159, BTG1,
SRP9, ANAPC4, MDM2, HIBADH, SMYD5, KLHL21, KIF18B, KCTD5, RNU5E-6P, MED23, POLR2J2-UPK3BL1, TMEM68, PLEKHF1, ZNF772, ARFGEF2, CDC7, ERICH6, GNB5, MYO9A, GNB1L, GRB2, MIR6729, ENSG00000224311, RHOC, STAT2,
CAPN14, WNT5A, TNFRSF12A, LRRC20, PHKA2, AP000892.1, VSIR, ENDOV, RAB11FIP2, LRP1, ZGRF1, FBXL8, DESI2, CBLL1-AS1, ENSG00000237166, E2F2, MAST2, AP003119.3, WSCD2, PXDC1, ENSG00000258790, SMG6, ENSG00000260352, PEX26, BABAM1,
LRRC8A, NHERF1, DDX19A-DT, ASCC2, DENND2C, ENDOD1, ENSG00000259943, SEC22B, ENSG00000214826, DCDC1, TPRN, SCMH1-DT, AL355075.4, AL162412.1, ZRANB2-DT, ENSG00000225446, DONSON, ANG, CCDC142, PLCD1, ACTR1B, C8orf88, ENSG00000270024, EIF3D, ALDOC,
ZNF439, CHIT1, MYL12-AS1, DNAAF4-CCPG1, ENSG00000271335, ENSG00000254348, TMED1, ASB8, RNF213-AS1, PRKD3, NSUN6, SHKBP1, UBXN7, DUSP18, CHTF18, ENTPD3-AS1, LRRK1, ZNF566-AS1, ENSG00000244627, SFTPC, ZNF524, SIX5, FZD1, TDP1, HSD11B2,
KPNB1, PLPP1, CDC42BPB, S100A1, CENPH, TRIM44, GNRHR2, ADGRL1-AS1, DCTN5, HK1, WASL, MARK3, MSH3, EXT2, DHRS7, PRKAR1A, TBX6, SWSAP1, ZFAND2B, ZNF655, ENSG00000276805, ENSG00000249085, COLEC12, NOX4, TMEM259,
NAMPT, KIAA1671, TSPAN14, TYW3, UMAD1, MSX1, IMPDH2, HSF2BP, TMEM126A, UBTD1, FNDC4, NSG2, RNVU1-6, CHEK2, MRPS24, ARHGAP29, GBA2, TNRC18, TEKT3, PSMB1, ENSG00000267858, PRKAG1, SPAG9, MPV17L2, KCTD8,
RCBTB2, PLIN3, PRDX5, ZNF530, LINC01686, PDGFA, ABCD3, AC022007.1, AC011495.3, RAB40B, APAF1, ENSG00000244879, RBM4, RBM15, PLCG1-AS1, ZC3H18, ENSG00000226856, SLC39A7, STAT1, ENSG00000254010, PTRHD1, CDADC1, AL049597.2, CPSF3, LIFR-AS1,
MIR760, ANKRD50, CZIB, MAPK9-DT, ZNF710, NUS1, IFFO2, AL445288.1, TCFL5, GUSBP12, JMJD7-PLA2G4B, VTI1B, ALDH3B1, CFAP410, SLC20A2, ZNF578, TIGD5, NDUFV2, ELOB, PLAA, TOM1, ATP6V1G2-DDX39B, ZNF726, ENSG00000215464, UTP11,
GTPBP6, MTLN, CFAP418, CHTOP, YTHDC1, ZNF341, ENSG00000262583, KICS2, LDLRAD4, LOC124900275, CDC37L1, ENSG00000235742, LOC101929657, GMDS, C4orf33, PPP1R14C, MTREX, PPP1R9A, TAF10, UBE2Q1, DENND1B, AFG2B, MAFTRR, FRG1CP, PPIH,
CCDC39-AS1, ENTPD5, CPQ, CHMP1A, PLCXD2, BLM, EZH2, DIAPH1, SDHA, DPAGT1, UNC13D, RFX5-AS1, TRAPPC9, TEX10, MAPKAPK2, SMIM7, AKT3, DNAL4, LEMD3, ENSG00000260519, CD274, SLC22A23, ZSWIM7, MAP4K3-DT, AC016405.2,
TUBB4B, AL132857.1, RFX3, NPEPPSP1, TPR, ABRAXAS2, ENSG00000213888, PPP1R3E, CTNNA2, SETD5, ENSG00000272822, RPS6KA5, ENSG00000227671, KHK, ZNF502, DNAAF10, PRMT2, LIG1, TMEM140, KRT10-AS1, PECR, RALBP1, ZFP91, ABCD1, RPS6KC1,
CUTA, ENSG00000267261, USP40, ZCCHC12, PIBF1, PPP1R8, CCNA2, DNAH2, NECTIN3, DESI1, AC048341.2, GTSE1-DT, FBXL7, RRP36, MYO6, UBLCP1, PGAP2, PDCD11, BSDC1, ENSG00000280717, AZIN2, DEPDC5, AC026954.3, ENSG00000283189, NEURL2,
H4C5, MTOR, GHITM, GSDME, RAP2C-AS1, STOM, HDHD5-AS1, MED11, GDF11, RNVU1-19, ANGPTL2, GPAM, SCYL2, PEX11B, FOXJ2, AC079610.1, TEX261, BASP1, GDPD1, SMARCC2, TRA2A, ENSG00000230185, ZNF211, BRD8, CPNE2,
SEPTIN7P9, TENT5C-DT, PPP3R1, SLC39A9, RNU7-160P, ZNF492, CTNNA3, TOMM40L, LOC124902769, RNF26, LEO1, DBNDD2, SOWAHC, PIN1, PSMC3IP, CSTF3, MAN2B2, LOC100289230, ARHGEF9, MIEF2, POLR1E, TDH, ENSG00000236514, DGKI, SYT5,
NRN1L, POP4, SGPL1, ZNF598, RUNX2, LINC01586, FJX1, CYBRD1, RN7SKP175, TRMT13, HDAC9, HR, WHSC1L2P, H4C16, NUDCD2, LOC283683, CYB561D2, AC120024.1, ENSG00000255432, TUFM, KCNH8, TSPAN8, RPS27L, DLG1-AS1, GEMIN2,
MORF4L2, ZNF771, SAXO2, VPS39, EFHD1, NEK4, GATB, IER2, AC015871.4, SCARB1, ENSG00000237854, ZNF486, FAN1, AL096869.3, SDK2-AS1, ENSG00000273269, CIAO2B, MBNL1, ZNF700, SLK, KDELR1, HACD2, SRD5A3-AS1, AC093512.1, GRB10,
CFAP43, ENSG00000258325, ZNF517, BTNL12P, ENSG00000159216, CAPN5, FBXL6, PRPF6, ATL3, KAT6A, RIPOR1, DIP2C-AS2, YY1, IL20RA, ILKAP, ADGRL1, CPTP, ORC3, ATP13A2, N4BP2L2, ENSG00000269590, SNRPN, ATP6V1D, TXNIP, ENSG00000255992,
PCNX4, FLVCR1, AC139530.1, MXD4, IFFO1, ZSCAN1, ENOPH1, DIABLO, NDUFB4, GPATCH8, NPTN, CBX4, APLN, GNA13, PREPL, UQCC6, MIR3613, ENSG00000261313, MRPL45, NFIL3, SMARCD2, ENSG00000279283, ZNF823, ZNF599, FASTKD1,
SERINC4, GLRX5, XYLB, SLC9A1, C2CD5, DZIP3, SMAD5, CPOX, SLC2A12, DNAJA2, LITAF, ASAH1, GNAI2, GLI1, SPATA13, NHLRC2, CIAO2A, RAC1, MEGF9, ENSG00000236527, CLDN6, ADAT2, RPS6KA1, ENSG00000263063, TMC4,
RTL8A, UBR2, TVP23C, EIF2S2, MADCAM1, CAPN10-DT, ABHD8, ARSD, MLLT1, ATG16L1, MRTO4, BRD4, AC022784.3, ENSG00000197912, MAP2K1, MCTP1, ENSG00000248092, EFNB1, PDE4DIPP6, TOP1MT, FEZ2, CCDC43, STK40, KIFC3, IPPK,
TTYH3, SPG11, RNF10, NR4A1, CPLANE2, RNU2-4P, PPIG, CARNS1, LOC105370921, LINC02614, CCDC38, SPX, GALNT4, FXR1, SLC15A4, SSBP1, NTM, ENSG00000231533, LUZP1, ENSG00000231909, BCAS4, BOD1, TPX2, CPT2, LRP2BP,
ZNF706, DICER1-AS1, AC015802.4, DYNC1LI1, ENSG00000280440, BRCA1, WDHD1, NT5C2, ASXL1, CDH24, AGAP3, LRRC28, UCHL1, PGGT1B, ZBED8L, RAPGEF6, VRK1, ENSG00000205056, SHPRH, MIF4GD-DT, SLC60A2, AC005332.1, SLC6A12-AS1, PRR7, PAFAH2,
RFX4, TSPAN15, TANK, ENSG00000206828, SYPL2, CEP85L, RPL18A, ENSG00000273270, RNF24, TBC1D5, TTC9C, FLOT1, CFAP96, SIGMAR1, RASL11A, TMEM74, ELOC, SF3B4, HECA, ENSG00000272104, CDC25A, FABP3, ZIC3, LAP3, ZFAND5,
PSMA3, ENSG00000259685, RPS6KA2, ANK3, ACO1, ENSG00000242073, GINM1, MIR6853, ENSG00000276116, CHAMP1, ANKRD30B, IRAG1-AS1, ENSG00000264545, EPHA7, VPS33B-DT, WDR12, ACAP3, RAB7A, STARD3, ENSG00000266718, OSBP2, THAP5, NENF, DCTN1, LRRC51,
SNHG18, ENSG00000259215, SPRYD7, ZBTB34, ZNF783, PPIC, CHFR, ADNP2, GPR63, AC103724.3, CEP43, OLFM1, HNRNPF, MIR3143, RTTN, INO80C, ENSG00000260924, RRP1B, METTL21A, EMC10, LINC01260, ENSG00000283023, SLC38A2-AS1, PNCK, MAPK4,
DNAI1, SCAP, ENSG00000280363, BCL9, SKIL, ENSG00000229694, SPEF2, NKX6-2, LOC124901355, PRRC2C, KANSL2, ATP11A, YPEL3, AGFG1, NEK11, C2orf69, FYCO1, COTL1, CMPK1, TUT4, ENSG00000242337, CCNE2, CCDC184, MTSS2, LARP4,
HLF, ARPC4-TTLL3, ZDHHC12, NEDD4, ENSG00000214265, C1QL1, PFKM, ARPC2, MYBBP1A, BHLHE22, MCPH1-DT, PPIF, ZNF778-DT, ZNF316, ZNF24, MTR, CERS5, HMOX2, MED8, PSMA4, EIF2B5, CHCHD3, CNEP1R1, ENSG00000258924, CSRP1,
CCDC57, WDR45, ZC3H4, DDX47, NAA25, FAM149B1, FOXRED2, B4GAT1, PELP1-DT, PRPF31, TUBB3, SERTAD3-AS1, AC090630.1, RTN4IP1, CT66, TWSG1-DT, PHLDB3, RAD51-AS1, ENSG00000246334, LIX1L-AS1, ADGRB3, PRR5L, NUDT8, ZNF652, WWP1,
WTAP, MAPT, PPM1B, LINC01972, TMCO6, RO60, ADCK2, CDC50A, ENSG00000124224, TTBK2, ENSG00000280225, ENSG00000220804, HACD1, CCDC61, NUDT5, PPFIA4, HIVEP1, PFAS, FBXW9, CCNT1, ZNF48, SAT1-DT, LINC02693, MYOT, IFNAR1,
ZFP64, BRAF, CTSD, GID8, BCAR1, CNTNAP4, GAD1, MRPL30, WHAMM, MTRFR, ZNF230, ENSG00000274874, ATE1, LAMTOR3, SMARCB1, UBE2C, FAM131B-AS2, SOCS4, CBX3P2, TLN1, EIF1AX, DUSP5, WIZ, ILRUN-AS1, ENSG00000268364,
ZNF845, TGFB3, LOC100996437, ZNF865, FAAH, BAALC, TACO1, ENSG00000197099, SLC16A14, GVQW3, ZDHHC16, LOC100287290, AGO2, SMIM10L1, EFCAB7, CCDC92, AHCY, MED28-DT, UBQLN1-AS1, ZNF622, LINC02733, CRIPT, PGM2L1, MIR6880, KLHL29,
PAK5, CDR2L, ENSG00000232104, CNTN2, ENSG00000234350, ENSG00000228903, UFM1, TEDC2, RUVBL1, MOB1B, C12orf60, TTF1, ASAP1, KIF1B, FAM241A, PARM1, TIMM23, ATPAF1, LOC105369167, CSAD, METTL2A, H4C4, HGSNAT, RSRC1, ATR,
SNUPN, CLIP3, BLOC1S6, ILF2, S1PR5, GFAP, DYRK3, SLC25A20, CYP51A1, SLAIN2, AC002480.4, RNF20, ENSG00000283201, AL117335.1, ENSG00000270876, GTF2B, DNAJB5-DT, FASTK, SLC2A4RG, KATNIP, PMS2CL, GCLC, PPIB, ENSG00000178882, ZNF493,
ENSG00000270866, JKAMP, CASC3, BCAS3, MARVELD1, SNHG33, XKR6, AC005597.1, HPS4, PEMT, HIC1, TPRKB, SPTAN1, USP51, AP000547.3, AC004156.1, MRPL24, KCTD7, NICOL1, ENSG00000235072, NEO1, BRD3OS, DROSHA, NCOA5, PIK3C2A,
LINC01630, AC007637.1, KBTBD3, CTDSP2, CDH20, ZNF670, HSPA9, RASSF4, MICOS10-DT, IDNK, NINJ2-AS1, EOLA1, STX6, ENSG00000234535, CCT6P1, ZSCAN31, JUNB, ENSG00000266904, TPP1, STK11, DGCR6L, CCT2, ENSG00000273004, MED31, LRRC8C,
TGFA, MYO5A, CENPO, PSPC1, ENSG00000180071, ENSG00000232259, PRDX1, AL021878.2, TFAM, ZNF32, RRAGD, NOP16, CEBPG, LINC01572, DNPH1, FUS, HACL1, TMEM234, ESF1, AL353801.3, SNX11, LIPT1, ARMC10, TAS1R1, THBS3,
LACTB2-AS1, NECAB1, GCAWKR, ZNF287, FPGT-TNNI3K, WDR36, MPLKIP, NEUROD1, TNS2, ENSG00000226386, AC121761.2, MRPL2, ENSG00000255568, CD22, SMYD4, SLC12A9, AC079949.1, MRPS6, C2orf68, NDUFA7, PKMYT1, ZBED3, SLC20A1, CHCHD5, AL138895.1

Factor: OLIG2 (oligodendrocyte transcription factor 2)
